Organism: Rattus norvegicus
Source: Rat Genome Database disease ontology annotations
Evidence codes: ISO sequence orthology

Genes annotated directly (1):
- Slc7a14 (solute carrier family 7, member 14): ISO from OMIM; ISO from ClinVar PMID:28492532

Disease: retinitis pigmentosa 68
A retinitis pigmentosa that has material basis in mutation in the SLC7A14 gene on chromosome 3q26.
Identifier: DOID:0110374
Synonyms: RP68; SLC7A14-RELATED CONDITION
Parent terms: is a autosomal recessive disease; is a retinitis pigmentosa
